Organism: Caenorhabditis elegans
Source: WormBase anatomy annotations

Genes expressed here (3):
- ptr-10 (SSD domain-containing protein): WBPaper00031917
- ram-5 (ZP domain-containing protein): uncertain, WBPaper00004197
- ztf-6 (Zinc finger protein ztf-6): WBPaper00053268

Structure: PDEshR
Sheath of PDE
Identifier: WBbt:0004370
Parent terms: is a posterior lateral right ganglion; is a PDE sheath cell; part of postdeirid sensillum right
